# Increased B Cell Number MP:0005014

Organism: Mus musculus
Source: Enrichr library MGI Mammalian Phenotype Level 4 2024
Set type: genes associated with a phenotype
Resource: http://www.informatics.jax.org/

Genes (106):
Abcg1, Acp2, Aire, Apoe, Atm, Bax, Bcl2, Bcl2l11, Bclaf1, Birc3, Bmf, Bst1, C1ORF159, C1ORF198, Ccr2, Cdkn1a, Cdkn2c, Clec4d, Clpp, Clspn, Cmtm4, Col10a1, Cxcr2, Cxcr5, Cyld,
Cyp19a1, Dgkz, Dll1, Dock2, Elf4, Elk4, Fas, Fbn1, Foxn1, Gnrh1, HLA-DQB1, Ifngr1, Ighm, Ikzf1, Il10, Il18bp, Il6st, Irf8, Itgb2, Jak3, Kdm4c, Kdm8, Kit, Lat, Lcn2,
Lta, Ltbr, Mark2, Mcph1, Mfap2, Mfng, Mir34a, Mlf1, Ncf2, Ncoa3, Nfatc2, Nlrp6, Myc, Id3, Pdcd1, Pik3c2a, Prdm11, Prkcd, Prkch, Prkdc, Ptpn2, Ptpn22, Ptprc, Rasgrp1, Rassf5,
Rgs13, Rgs3, S1pr2, Scarf1, Sema4d, Sh2b3, Sh2d1a, Slc33a1, SLCO1A2, Sphk1, Sphk2, Spta1, Tcf3, Tcf7, Tet2, Tgfbi, Tlr7, Tnf, Tnfaip3, Tnfaip8l2, Tnfrsf11b, Tnfrsf13b, Tnfrsf9, Tnip1, Trex1,
Unc93b1, Vcam1, Was, Zap70, Zbtb1, Zscan10
